HCC1359
Homo sapiens, Harmonizome dataset CCLE Cell Line Gene Expression Profiles

Set type: cell line
Association: gene-cell line associations by differential expression of gene across cell lines
Measurement: gene expression by microarray

High expression (237):
WDR20, STXBP3, H1-8, CXCL3, LY6K, UBLCP1, YES1, C1QTNF9, COXFA4L3, PCNX4, IL6, FGF2, STGC3, IHO1, IFT54, IL24, LOC643085, PTPN2, LOC100506999, CFAP418, CSF3, ZCWPW2, CKAP2L, MAP3K20, GALNT9,
CXCL8, SOD2, GARIN1B, CXCL2, RP2, LOC339803, IQCF6, CIP2A, MMP1, MTHFD2L, C2orf69, TNIP3, AKNAD1, WFDC9, CXCL6, ALG13, ASB1, MMP3, FAM53A, CSTB, HSPB9, SSTR5, EIF4E, CXCL1, CFAP251,
IL13RA2, LOC284379, LOC541472, STC1, IL1A, DNER, TAC4, RNMT, AIRIM, TTC23L, NRDE2, UAP1, FAM238C, LOC100505555, PPP4R4, MIMS1, SFR1, STYX, LOC100507630, KCNC4, GPR4, LOC340107, MKRN7P, EIF5A2, CENPQ,
EBNA1BP2, WTAP, FLJ32790, NUDCD1, C1QC, ZC3H12C, SNAPC1, KCMF1, SNORD8, PRB3, PPIL6, NCEH1, FZD2, LRRFIP1, NEDD4, HERC4, FAM170A, PARG, ARL6IP6, VNN1, SUMO1, STEAP1B, RAD21L1, SPAG9, SYCE1,
SNAP29, CACNG8, PPIL4, DTYMK, ILKAP, RBMS1, HS3ST3A1, C6orf52, EIF2S1, GDNF, ZBED11, KRTAP4-9, SIRT1, ZNF23, CDCP1, FCN2, GINS4, ONECUT3, C7orf33, PAK1IP1, TCP11, METTL9, LZTR1, PHAX, GJC1,
LOC145694, TPPP2, NTAQ1, PTGR2, ARRDC3, TRAV5, CUL2, FOXD1, MTBP, KNSTRN, KRT34, TNXB, SPATA1, AEBP2, ZMYM1, DDX21, ERCC6, SRFBP1, C20orf173, CHRAC1, PGBD3, SMURF2, LINC00862, TMA16, IRAK2,
SNX9, SLC20A1, LRTM2, ENPP7, SPHKAP, UMODL1-AS1, APLF, KRT32, IL1B, CEP55, SLC25A24, IGF2-AS, XAGE3, FAM133A, GTF2H1, DISC1, ANAPC13, JRK, SALL3, AOX1, B3GAT1-DT, STRAP, SERPINB2, CEP57L1, CFAP58,
NAP1L1, WDHD1, PRR30, ZNF624, LSM5, FMNL2, ROBO3, SAMD4A, C12orf60, THAP1, ANPEP, PRELID3A, TWIST2, CMA1, MYPN, PRODH2, PRKAG2, CRKL, TSPEAR-AS2, MAEA, ANLN, AJAP1, ACOX2, PRPF38B, TRIML2,
HAMP, ENPP2, CYP2W1, DPEP3, STAB2, RAP1GAP2, CDK17, GBX2, KPNB1, CDCA4, ATG7, ADIG, OR2L2, RSPH9, TTF2, SH2D5, NABP1, MAPKAP1, KYNU, SPAG8, JKAMP, OR2F1, PSMC3IP, SUN3, ANKRD50,
SLIRP, HBEGF, TSPAN16, THAP7, CCL27, MORC3, FTCDNL1, C9orf50, TRAV20, GPSM2, COPS8, LINC00471

Low expression (305):
UQCC3 FLOT2 AVP ZNF324 KRTDAP COX6B1 SREBF2 SAMD4B MCCC1 MRPS34 RMC1 ZNF503-AS2 GPI GPATCH1 NACC1 CELF3 MAPK3 ZNF480 STAT2 MEGF8 C17orf78 FCSK LCMT1 APBB3 BICDL2
RHOT2 PIGS TFIP11 PIGN FMOD SUPT6H COX14 MYL7 ISOC2 RNF41 HDAC8 IFT46 NR4A1 ZNF224 PRKD2 ZBTB7B LSMEM2 TRRAP IGFALS MIGA2 AKT2 ZNF526 LINC01554 SIRT2 HMGCS1
SLC49A3 DYM IGSF8 EPN1 MAN2B1 EIF2B5 ACAA2 CHID1 RELCH CCDC186 LPIN3 TRAFD1 FBXL15 ZNF688 MSRB1 CBFA2T2 SYMPK TRAPPC8 ARHGEF7 PSKH1 IQSEC3 TM9SF2 ZNF219 YIF1B MYOG
PLXNA3 APH1A SPATA18 ANTKMT RHOT1 PPP5C ZNF428 ARHGAP27P1 RALY GET1 SBF1 MGAT5 BLTP2 TRAF4 PTPA CSN2 AKAP9 DAOA-AS1 CORO7 SRRM3 PIK3C3 CELSR2 PIP5K1A ZNHIT2 GANAB
DCAF11 SMARCD2 ZFPL1 REPIN1 ETV2 TFPT CYP11B2 PLD3 ZNF574 SH2B1 TKT CHSY3 COG2 ZSWIM3 CRTAC1 ACOT8 ABCB7 PCSK7 PPP2R1A PEX19 TLCD3B LOC100505718 CALM3 VPS33B AMIGO3
ATP5F1A DIO3 LOC100289495 CYTH2 ACTR1B FRMD8P1 ITPKC ARRDC1-AS1 ATP9B TMEM88 FDFT1 LOC100506834 LHB NDUFA3 UNC119 IL34 TDRD7 DBNL EIF2AK1 NUP214 INTS9 RALGDS VWA8 HADHA CKM
DHRS13 TAF6L GGT7 PAF1 HAPLN3 NUCB1 ARFGAP2 PABPC5 HEXA SDHAF1 GADD45G GCOM1 TRAPPC12 COPA LYPLA2 TMUB1 ZFYVE27 PLEKHJ1 PGAP6 TRMT2A GALNT1 ATP5IF1 TBC1D10A HDHD2 DNAJC3-DT
PTOV1 RPUSD1 ZNF518A CXXC4 NT5C1A HSPBP1 COQ8B NOS2 ABHD12 MLANA LNX2 ASCC2 ATP8B5P TPGS2 RPS23 KRTCAP3 TSC2 TMEM151A CIC ANXA13 MED9 ELP2 NUMA1 ZNF24 HMX1
MLEC STARD3 METTL26 UBAP1 SLC15A3 ERP29 ZFAT DCXR LOC100507537 MED12 WDR37 ADAM2 C16orf54 ZFY-AS1 NF1 TTC3 ZDHHC8BP BCAT2 LOC728175 SMDT1 PPP1R12C PI16 CD3G SLC25A34 HDDC3
BPIFB4 GYS1 ABCA13 GORASP1 SSC4D CHCHD2 SHMT2 PIK3R2 LIMK2 SUPT5H GH2 TBC1D9B ENTREP2 SARS2 CLPTM1 XPNPEP1 KIF13B HLCS NNT SERGEF BCKDHA MED22 DCDC2B TMEM160 EDF1
PDXDC1 PCDHB15 MGST2 UNC13C L3MBTL2 LOC100507221 PSENEN ZNF576 DRC1 UPK3B TOX4 FMO5 GOSR1 GCNT3 PRLH ALKBH4 BBLN DDO RND1 GPS1 CYP4F2 SLC41A3 AP1B1 ERAL1 SEMA3E
LINC00029 H3C8 ZMAT2 CASP9 HTT FBXL20 C5orf47 TEPSIN PPIP5K1 HNRNPCL1 ERGIC3 ATOSA GJA5 PPP1R37 MAPK15 ATP6V1B1 BLCAP MRPL28 PCDHA9 HDAC7 ACTL8 C11ORF48 TENT5C GPR21 RBM42
EEFSEC MBD1 ZFP42 CACNB2 TAGAP
